cell UV response variant
Caenorhabditis elegans, WormBase phenotype annotations

Cells exhibit variations in their response to ultraviolet radiation compared to that observed in control animals.

Identifier: WBPhenotype:0000100
Parent terms: is a cell stress response variant; is a organism UV response variant
Child terms with annotated genes: UV induced apoptosis increased (3); cell UV hypersensitive (1); UV induced mitotic germ cell arrest defective (9); UV induced apoptosis decreased (20)

Genes whose perturbation gives this phenotype (3):
- spo-11 (DNA topoisomerase (ATP-hydrolyzing);Meiotic recombination protein spo-11): (RNAi) WBPaper00037879
- xpb-1 (General transcription and DNA repair factor IIH helicase/translocase subunit XPB): (RNAi) WBPaper00037879
- xpd-1 (General transcription and DNA repair factor IIH helicase subunit XPD): (RNAi) WBPaper00037879

Further genes annotated to more specific terms (23):
xpa-1, mrt-2, ced-13, fcd-2, xpc-1, csb-1, chk-2, xpg-1, tiar-1, atl-1, atm-1, cep-1, phg-1, egl-1, Y76B12C.6, mks-6, rpoa-2, rad-54.L, vhl-1, hus-1, xpf-1, rad-51, clk-2
